Organism: Rattus norvegicus
Source: Gene Ontology annotations
Aspect: biological process
Evidence codes: IBA biological aspect of ancestor; IDA direct assay; IEA electronic annotation; IMP mutant phenotype; ISO sequence orthology; ISS sequence or structural similarity

Genes annotated directly (15):
- Ankrd26 (ankyrin repeat domain 26): acts upstream of or within, ISO | involved in, ISO
- E2f1 (E2F transcription factor 1): involved in, ISS; IEA; ISO
- Enpp1 (ectonucleotide pyrophosphatase/phosphodiesterase 1): involved in, IBA; ISO
- Foxo1 (forkhead box O1): involved in, ISS; IEA; ISO
- Mir143 (microRNA 143): involved in, IMP PMID:24448661
- Mir27a (microRNA 27a): acts upstream of, IDA (occurs in mesenchymal stem cell of the bone marrow) PMID:27910957
- Mir27b (microRNA 27b): acts upstream of, ISO | involved in, ISO
- Mir448 (microRNA 448): acts upstream of or within, ISO | involved in, IEA
- Mkx (mohawk homeobox): involved in, IMP PMID:27370800
- Nucb2 (nucleobindin 2): involved in, IDA PMID:22486620
- Tgfb1 (transforming growth factor, beta 1): involved in, ISS; IEA; ISO
- Tnf (tumor necrosis factor): involved in, IDA PMID:10757205
- Wnt1 (Wnt family member 1): acts upstream of or within, ISO | involved in, ISO
- Wnt10b (Wnt family member 10B): acts upstream of or within, ISO | involved in, IEA; ISO
- Wwtr1 (WW domain containing transcription regulator 1): acts upstream of or within, ISO | involved in, IBA; IEA; ISO

Genes annotated directly: acts upstream of or within, ISO (20):
Bbs12, Jdp2, Wnt3a, Jag1, Sod2, Vegfa, Insig1, Axin1, Lrp6, Tlcd3b, Ddit3, Tcf7l2, Msx2, Id4, Ncor2, Gata2, Mmp11, Sort1, Tgfb1i1, C1ql4

Genes annotated directly: involved in, ISO (15):
- Adipoq (adiponectin, C1Q and collagen domain containing)
- Asxl1 (ASXL transcriptional regulator 1)
- Bmp2 (bone morphogenetic protein 2)
- Ccdc85b (coiled-coil domain containing 85B)
- Ccn4 (cellular communication network factor 4)
- Dlk1 (delta like non-canonical Notch ligand 1)
- Gps2 (G protein pathway suppressor 2)
- Lrp3 (LDL receptor related protein 3)
- Mir138-1 (microRNA 138-1)
- Mir138-2 (microRNA 138-2)
- Rora (RAR-related orphan receptor A)
- Runx1t1 (RUNX1 partner transcriptional co-repressor 1)
- Sirt1 (sirtuin 1)
- Wnt5a (Wnt family member 5A)
- Yap1 (Yes1 associated transcriptional regulator)

Genes annotated directly: involved in, IEA; ISO (7):
- Fermt2 (FERM domain containing kindlin 2)
- Ptgr3 (prostaglandin reductase 3)
- Smad3 (SMAD family member 3)
- Trib2 (tribbles pseudokinase 2)
- Trib3 (tribbles pseudokinase 3)
- Zfp36l2 (zinc finger protein 36, C3H type-like 2)
- Zfpm2 (zinc finger protein, multitype 2)

Genes annotated directly: involved in, ISS; ISO (4):
Bmal1 Gper1 Sirt2 Trio

Further genes annotated to more specific terms (10):
Appbp2, Ehmt1, Flcn, Mir128-1, Mir128-2, Pin1, Prdm16, Slc7a10, St6gal1, Trpv4

GO term: negative regulation of fat cell differentiation
Any process that stops, prevents, or reduces the frequency, rate or extent of adipocyte differentiation.
Identifier: GO:0045599
Synonyms: down regulation of fat cell differentiation; down-regulation of fat cell differentiation; downregulation of fat cell differentiation; negative regulation of adipocyte cell differentiation; negative regulation of adipocyte differentiation
Parent terms: is a negative regulation of cell differentiation; is a regulation of fat cell differentiation
Regulates: negatively regulates fat cell differentiation
Child terms with annotated genes: negative regulation of white fat cell differentiation (2); negative regulation of beige fat cell differentiation (1); negative regulation of brown fat cell differentiation (7)
